Gene list: PMC7312731 F1
Species: Homo sapiens
Database: Enrichr library PFOCR Pathways 2023
Study: PMC7312731
Set type: genes read from a pathway figure of a published paper
Resource: https://pfocr.wikipathways.org/

Genes (13):
- BAD (BCL2 associated agonist of cell death)
- ELK1 (ETS transcription factor ELK1)
- GRB2 (growth factor receptor bound protein 2)
- IGF1 (insulin like growth factor 1)
- IGF1R (insulin like growth factor 1 receptor)
- IRS1 (insulin receptor substrate 1)
- IRS2 (insulin receptor substrate 2)
- PDK1 (pyruvate dehydrogenase kinase 1)
- PLP2 (proteolipid protein 2)
- PXN (paxillin)
- SOCS3 (suppressor of cytokine signaling 3)
- SRF (serum response factor)
- STAT3 (signal transducer and activator of transcription 3)
